cGMP binding
Drosophila melanogaster, Gene Ontology annotations

Binding to cGMP, the nucleotide cyclic GMP (guanosine 3',5'-cyclophosphate).

Identifier: GO:0030553
Synonyms: 3',5' cGMP binding; 3',5'-cGMP binding; cyclic GMP binding
Parent terms: is a cyclic nucleotide binding; is a guanyl ribonucleotide binding; is a anion binding
Aspect: molecular function
Evidence codes: IBA biological aspect of ancestor

Genes annotated directly (3):
- CG42260 (uncharacterized protein): enables, IBA
- CngB (Cyclic nucleotide-gated ion channel subunit B): enables, IBA
- CngA (Cyclic nucleotide-gated ion channel subunit A): enables, IBA
